MP_ABNORMAL_KIDNEY_CELL_PROLIFERATION
Mus musculus, MSigDB 2026.2.Mm, Mammalian Phenotype Ontology

anomaly in the ability of any kidney cell population to undergo expansion by cell division

Exact source: MP:0011439

Members (27):
Hoxb3os Alms1 Nfe2l2 Gdnf Pkhd1 Rrm2b Mmp14 Cldn4 Mta2 Pkd1 Bcl2 Mks1 Fan1 Gadd45a Bag6 Tulp3 Gas6 Pkd2 Pou3f3 Pdgfrb Mocos Fgfrl1 Fas Nos3 Mtss1
Notch2 Fat4
